Organism: Homo sapiens
Source: Enrichr library GO Biological Process 2026
Set type: genes annotated to a Gene Ontology biological process
Resource: http://www.geneontology.org/

Genes (54):
SLC5A3, TP53, SIRPA, PLCG2, ITGB2, MAPT, FPR2, AGTR1, CBR1, SOD1, SNCA, AKR1C3, FAS, RAB27A, GRB2, SYK, CLEC7A, ITGAM, ACE2, NOX5, F2RL1, CDKN1A, PDGFRB, PDGFB, TLR6,
PARK7, ADGRB1, PRKCE, ACOD1, TLR4, GRIN1, THBS1, MAPK14, RNF41, DCXR, DHRS4, TYROBP, CRP, RIPK1, ZC3H12A, PRKCD, AGT, AKR1C1, CYBA, GADD45A, GSTP1, ROMO1, PID1, CD177, F2,
TGFB1, TGFBR2, CD36, APP

Gene list: Positive Regulation of Reactive Oxygen Species Metabolic Process (GO:2000379)
